meconium
Homo sapiens, Harmonizome dataset GeneRIF Biological Term Annotations

A dark greenish mass that accumulates in the bowel during fetal life and is discharged shortly after birth. (BRENDA Tissue and Enzyme Source Ontology, BTO_0000838)

Set type: biological term
Association: gene-biological term associations from literature-supported statements describing functions of genes
Measurement: association by literature curation

Genes (7):
- CFTR (CF transmembrane conductance regulator)
- CLCA1 (chloride channel accessory 1)
- CXCL8 (C-X-C motif chemokine ligand 8)
- GUCY2C (guanylate cyclase 2C)
- IL6 (interleukin 6)
- MSRA (methionine sulfoxide reductase A)
- SCGB1A1 (secretoglobin family 1A member 1)
